# leucyl-tRNA aminoacylation

Organism: Gallus gallus
Source: Gene Ontology annotations
Aspect: biological process
Evidence codes: IBA biological aspect of ancestor; IEA electronic annotation

The process of coupling leucine to leucyl-tRNA, catalyzed by leucyl-tRNA synthetase. The leucyl-tRNA synthetase is a class-I synthetase. The activated amino acid is transferred to the 2'-OH group of a leucine-accetping tRNA. The 2'-O-aminoacyl-tRNA will ultimately migrate to the 3' position via transesterification.

Genes annotated directly (2):
- LARS (leucyl-tRNA synthetase): involved in, IEA; IBA
- LARS2 (leucyl-tRNA synthetase 2, mitochondrial): involved in, IEA; IBA

Identifier: GO:0006429
Parent terms: is a tRNA aminoacylation for protein translation
